Phenotype: Abnormal blood glucose concentration
Species: Homo sapiens
Database: Human Phenotype Ontology gene annotations
Description: An abnormality of the concentration of glucose in the blood.
Identifier: HP:0011015
Synonyms: Abnormality of blood glucose concentration
Parent terms: is a Abnormal glucose homeostasis; is a Abnormal circulating monosaccharide concentration
Child terms with annotated genes: Hypoglycemia (285); Hyperglycemia (102)
Further genes annotated only to more specific terms: 363

Genes in whose patients this phenotype was looked for and not seen (1):
- MYT1L : intellectual developmental disorder, autosomal dominant 39 (OMIM:616521, 0/1)
